Relations of Homo sapiens NAV3 in curated interaction databases, through Pathway Commons

NAV3 interacts with APC (IntAct/BioGRID) [PMID 20936779]; CUX2 (BioGRID) [PMID 33961781]; ECT2 (BioGRID) [PMID 31586073]; ING5 (BioGRID) [PMID 33961781]; KDM3A (BioGRID) [PMID 33961781]; KIF14 (BioGRID) [PMID 31586073]; KIF20A (BioGRID) [PMID 31586073]; LCOR (IntAct) [PMID 35914814]; MAPRE1 (BioGRID) [PMID 25065758]; MYC (IntAct) [PMID 21150319]; NAV2 (BioGRID) [PMID 33961781]; NFKB1 (IntAct) [PMID 25609649]; PCAT1 (BioGRID) [PMID 31903119]; PDX1 (BioGRID) [PMID 33961781]; PITRM1 (BioGRID) [PMID 33961781]; RNF41 (BioGRID) [PMID 33961781]; SERF2 (IntAct/BioGRID) [PMID 30021884]; SOX2 (BioGRID) [PMID 34732716]; TFAP4 (BioGRID) [PMID 19505873]; TRIO (BioGRID) [PMID 25065758]; TUBA3C (BioGRID) [PMID 33961781]; VPS9D1 (BioGRID) [PMID 33961781].